Organism: Homo sapiens
Source: Gene Ontology annotations
Aspect: biological process
Evidence codes: IDA direct assay; IEA electronic annotation; IMP mutant phenotype; TAS traceable author statement

Genes annotated directly (6):
- ZNF827 (zinc finger protein 827): involved in, IMP PMID:25150861; IMP PMID:30045876
- NABP2 (nucleic acid binding protein 2): involved in, IMP (has input TERT) PMID:25589350
- ACD (ACD shelterin complex subunit and telomerase recruitment factor): involved in, TAS (has input TERT; part of telomere maintenance via telomerase) PMID:25467444; IMP (has input NABP2; has input TERT) PMID:25589350
- BRCA2 (BRCA2 DNA repair associated): involved in, IDA (has input RAD51) PMID:21076401; IEA
- POT1 (protection of telomeres 1): involved in, IMP (has input NABP2; has input TERT) PMID:25589350
- TERT (telomerase reverse transcriptase): involved in, IDA (has input NABP2) PMID:25589350

GO term: establishment of protein localization to telomere
The directed movement of a protein to a specific location in the telomeric region of a chromosome.
Identifier: GO:0070200
Synonyms: establishment of protein localisation to telomere; establishment of protein localization to chromosome, telomeric region
Parent terms: is a establishment of protein localization to chromosome
